Organism: Caenorhabditis elegans
Source: Gene Ontology annotations
Aspect: biological process
Evidence codes: IBA biological aspect of ancestor; IDA direct assay; IEA electronic annotation; IMP mutant phenotype

Genes annotated directly (2):
- mua-3: involved in, IMP (occurs in hypodermis; occurs in cuticular extracellular matrix) PMID:11470828
- unc-112 (Protein unc-112): involved in, IDA PMID:10893272; IMP PMID:10893272; IBA

Genes annotated directly: involved in, IBA (5):
C48E7.6, ina-1, pat-2, pat-3, pat-4

Genes annotated directly: involved in, IEA (6):
B0393.5, dec-7, dex-1, F54D1.6, nid-1, R09E10.5

GO term: cell-matrix adhesion
The binding of a cell to the extracellular matrix via adhesion molecules.
Identifier: GO:0007160
Parent terms: is a cell-substrate adhesion
